Organism: Caenorhabditis elegans
Source: Alliance of Genome Resources disease annotations
Evidence codes: IEA electronic annotation

Associated genes (1):
- nsf-1 (Vesicle-fusing ATPase): implicated via orthology, IEA based on NSF (Hsa)

Disease: developmental and epileptic encephalopathy 96
A developmental and epileptic encephalopathy characterized by onset of seizures in the first days or weeks of life that has material basis in heterozygous mutation in the NSF gene on chromosome 17q21.
Identifier: DOID:0070377
Synonyms: DEE96
Parent terms: is a autosomal dominant disease; is a developmental and epileptic encephalopathy
